Organism: Caenorhabditis elegans
Source: Gene Ontology annotations
Aspect: biological process
Evidence codes: IBA biological aspect of ancestor

Genes annotated directly (1):
- crn-3 (Exosome complex component 10 homolog): involved in, IBA

GO term: nuclear polyadenylation-dependent antisense transcript catabolic process
The chemical reactions and pathways occurring in the nucleus and resulting in the breakdown of an antisense transcript, initiated by the enzymatic addition of a sequence of adenylyl residues (polyadenylation) at the 3' end the target antisense transcript.
Identifier: GO:0071040
Parent terms: is a antisense RNA transcript catabolic process
